Curated gene-disease associations, DisGeNET
Organism: Homo sapiens
Each line gives the genes, then the name.

PIGS -> GLYCOSYLPHOSPHATIDYLINOSITOL BIOSYNTHESIS DEFECT 18
BCS1L -> GRACILE SYNDROME (disorder)
NCF4 -> GRANULOMATOUS DISEASE, CHRONIC, AUTOSOMAL RECESSIVE, CYTOCHROME b-POSITIVE, TYPE III
MYO5A -> GRISCELLI SYNDROME, TYPE 1
RAB27A -> GRISCELLI SYNDROME, TYPE 2
MLPH, MYO5A -> GRISCELLI SYNDROME, TYPE 3
IGF2 -> GROWTH RESTRICTION, SEVERE, WITH DISTINCTIVE FACIES
IARS1 -> GROWTH RETARDATION, INTELLECTUAL DEVELOPMENTAL DISORDER, HYPOTONIA, AND HEPATOPATHY
GBE1 -> GSD IV, Neuromuscular Form, Childhood
GBE1 -> GSD IV, Neuromuscular Form, Congenital
GBE1 -> GSD IV, Neuromuscular Form, Fatal Perinatal
ATXN7 -> Gait Ataxia
ATXN7 -> Gait Ataxia, Sensory
PRL -> Galactorrhea
GALT, GALE, GALK1 -> Galactosemias
DRD3 -> Gambling
DRD3 -> Gambling, Pathological
ABAT -> Gamma aminobutyric acid transaminase deficiency
GCLC -> Gamma-Glutamylcysteine Synthetase Deficiency, Hemolytic Anemia due to
CTH -> Gamma-cystathionase deficiency
GLB1 -> Gangliosidosis GM1
GLB1 -> Gangliosidosis, Generalized GM1, Type 1 (disorder)
GLB1 -> Gangliosidosis, Generalized GM1, Type 2
GLB1 -> Gangliosidosis, Generalized GM1, Type 3
APC -> Gardner Syndrome
CTC1 -> Gastric Antral Vascular Ectasia
SST -> Gastric Varix
MEN1 -> Gastrinoma
IL1B -> Gastritis, Atrophic
F2RL1 -> Gastroenteritis
ATP1A1 -> Gastroenteritis, Transmissible, of Swine
HMOX1 -> Gastroparesis
GBA -> Gaucher Disease, Type Iiic
GBA -> Gaucher-like disease
ROBO3, DCC -> Gaze Palsy, Familial Horizontal, with Progressive Scoliosis
KCNT1 -> Gelastic Epilepsy
DHODH -> Genee-Wiedemann syndrome
SCN9A -> Generalized Epilepsy With Febrile Seizures Plus, 7
KCNMA1 -> Generalized Epilepsy and Paroxysmal Dyskinesia
CLCN1, SCN4A -> Generalized Myotonia of Thomsen
